Organism: Homo sapiens
Source: Enrichr library Rummagene signatures
Set type: gene sets mined from supplementary tables of open-access papers
Resource: https://rummagene.com/

Labelled up (36):
ABCB6, ALDH9A1, AURKA, B4GALT1, CACNA1H, CASP6, CENPA, DLD, DSC2, ECD, ELF3, ERO1A, EXT2, FUT8, G6PD, GCLC, GFPT1, GLCE, GNPDA1, GPC1, GUSB, HDLBP, HMMR, IL13RA1, KIF20A,
KIF2A, NASP, NDUFV3, PGM2, PLOD1, RARS1, SDC1, SLC25A13, STMN1, TPI1, XYLT2

Set: PMC5364060-NIHMS808256-supplement-supp table1.xlsx-ST1b-G2M Pathways Up - Genes-Glycolysis
Study: PMC5364060
